# Muscle Weakness

Organism: Homo sapiens
Source: DisGeNET, all sources
Class: Sign or Symptom

Score 0.3 or more (10):
DMD PMP22 AMPD1 GYG1 TBCD MYOT CSF2 CSF3 TTN CAMKMT

Score 0.1 to 0.3 (345):
SMN1, DES, SOD1, LMNA, VCP, ETFDH, FLNC, CACNA1A, FBN1, HLA-DRB1, MYH3, SYNE1, IFIH1, AGL, CLCN1, COL6A2, DAG1, DMPK, FKTN, KCNJ11, LRP4, MPZ, MT-TL1, TNFRSF11B, TP53,
TTR, FGF23, TOR1AIP1, ACAD9, MSTO1, TMEM126B, ALS2, ACADVL, ACTB, ACY1, ALAS2, ANK1, ARSA, ATP1A3, ATP5F1D, ATP7A, BCS1L, BRAF, BRCA2, BTD, C1QA, C1R, CACNA1S, SLC25A20, CAPN3,
CAV1, CFL2, CHRNB1, CHRND, ERCC8, CLCNKB, CCR6, COL1A1, COL4A1, COL5A1, COL5A2, COL6A1, COL12A1, CPT2, NKX2-5, CCN2, CYP11B1, CYP11B2, CYP27A1, CYP27B1, DCC, DCTN1, DUSP6, EPB42, ERCC6,
ETFA, ETFB, EXT1, EXT2, FGF8, FGFR1, FOXC2, FOXE1, FMR1, FXN, B4GALNT1, GBE1, GCH1, GCK, GJA1, GNAS, GPI, HBB, HEXB, HLA-B, HLA-DQB1, HMBS, HSPG2, IFRD1, IL12B,
INS, PDX1, IRAK1, IRF5, ITGA7, ANOS1, KCNJ5, KRAS, L1CAM, MECP2, MPV17, MT-ATP6, MT-CO1, MT-CO2, MT-CO3, MTHFR, MT-ND1, MT-ND2, MT-ND3, MT-ND4, MT-ND5, MT-ND6, MT-TE, MT-TF, MT-TH,
MT-TI, MT-TK, MT-TP, MT-TQ, MT-TS1, MT-TS2, MT-TT, MT-TV, MT-TW, MYO9A, NAGA, NBN, NDP, NDUFB8, NDUFS2, NEFH, NEU1, NF1, NPM1, NRAS, NUMA1, PDCD1, SLC26A4, PEX7, PEX13,
PFKM, PFN1, PGK1, PGM1, PHKA1, PHKB, PIGA, PLP1, PML, PMM2, PPOX, PRKACA, PRKAR1A, PRNP, PRPH, PRPS1, PSAP, PSMB8, PTPN11, PEX5, ALDH18A1, RAF1, RARA, RASA2, RIT1,
RPS6KA3, RRAS, RYR1, SARS1, ATXN7, SCN4A, SCNN1A, SCNN1B, SCNN1G, SDHA, SDHD, SFRP4, SLC4A1, SLC12A3, SLC34A1, SLC22A5, SMARCB1, SMN2, SMPD1, SNAP25, SOS1, SOS2, SOX10, SPARC, SPG7,
SPP1, SPR, SPTA1, SPTB, STAT3, STAT4, STAT5B, ABCC8, SURF1, TACR3, MLX, TCN2, TGFB1, NKX2-1, TRH, TSHR, TTPA, VRK1, XK, ZBTB16, PAX8, AAAS, LZTR1, CASK, PDE8B,
PEX11B, HESX1, FGF17, CCN6, SLC7A7, AIFM1, SLC33A1, LARGE1, TRIP4, HS6ST1, PREPL, SCO2, TSFM, OPTN, COQ7, KLHL41, RXYLT1, TFG, WARS2, SEMA3A, POMT1, SEPTIN9, AFG3L2, B4GAT1, POLR3A,
ERLIN2, SCN11A, EXOSC8, MRAS, MORC2, LPIN1, AGTPBP1, BICD2, TRIM2, ATP13A2, ISCU, KAT6B, PIK3R5, FLRT3, RTTN, NDUFAF3, NSMF, PTPN22, NFU1, GMPPB, POMT2, SLC25A24, PNPLA8, PDE11A, ASCC1,
SEPSECS, ABHD5, ACTL6B, ADA2, DPM3, IL17RD, CNNM2, TRPM7, APTX, QRICH1, BCOR, TTC19, ADPRS, DARS2, POMGNT1, CHD7, LIMS2, TRMU, WDR11, AGK, TMEM165, TWNK, CEP126, TRMT5, HAMP,
SLC25A19, PROK2, XYLT2, IRF2BPL, NABP1, CPLANE1, FKRP, CDC73, TBL1XR1, ARMC5, FIP1L1, SPRY4, C19orf12, POMK, TUBB6, KISS1R, POMGNT2, LYRM7, SLC25A46, MTRFR, TIMM50, FDX2, SLC25A26, CYP2R1, CCDC78,
SYT2, PROKR2, TANGO2, DNAJC19, SLC34A3, A2ML1, HJV, B3GALNT2, C9orf72, RNASEH1, STAC3, CCDC141, IRF2BP2, FAM111B, FEZF1, CHCHD10, SDHAF1, D2HGDH, CRPPA, KCNJ18

Score below 0.1, mostly text-mined (181):
STMN1 SNRPN SNURF ACTA1 TPM2 GAA NEB MYH7 SI TPM3 DYSF MGAM AR FHL1 SGCA ANO5 ACHE ALB IGF1 MB MYH2 POLG PABPN1 IMMT KIF1B
DOK7 BIN1 AQP4 CAV3 COL13A1 CRYAB DNM2 GFPT1 HMGCR LAMA2 MTM1 MYH8 PAX7 PIK3C2A STIM1 UTRN BEST1 RAB7A GNE ZMPSTE24 SELENON ACE2 ACADM SLC25A4 APP
ASAH1 BCL2 BRCA1 BTF3P11 CAT CCND3 CFTR CHKB CHRNA4 CNTF COL1A2 COL6A3 COX8A CPOX CRP CYP19A1 DNAH8 DYNC1H1 EEF1A2 EMD FABP3 FBN2 FES FUS MSTN
GH1 GJB1 GSK3B HDAC2 HEXA HLA-DQA1 HSPB1 IGFALS IGFBP1 IGHMBP2 IL2RA ISG20 KCNH2 LEP MAP6 MET MIP MT-TM MUSK MYBPC1 NEFL NOTCH1 NPTX2 NTF3 OPA1
PDK4 PGD PKM PLA2G4A PLAT PPP1R1A PRKAA1 PRKAA2 PRKAB1 REN RYR2 ATXN1 SCN8A CCL2 CCL18 SGCD SHBG SLC18A3 SNCA SPRR2A SPTBN1 TRIM21 RO60 TPM1 VEGFA
VGF CNBP PLA2G6 TCAP RNMT APLN COX5A GTF2IRD1 MAD2L1BP SLK MATR3 MFN2 HNRNPDL TRDN MICU1 NDRG1 STK25 RBCK1 CUL9 NFASC SMCHD1 TARDBP MORC3 MMD TNPO3
PRPF6 MCAT CD274 NOX4 SOST YARS2 TLR7 TAOK3 PTRH2 ZC4H2 PRMT8 SLC5A7 PIEZO2 MTMR14 TNS3 FSD1 TIPE2 WLS FSD1L NT5C1A MYPN ALG2 CHST14 ADSS1 COPD
GLDN HCN1 AGRN PLEKHM3 PLF DUX4

UMLS: C0151786
